# skeletal muscle fiber adaptation

Organism: Homo sapiens
Source: Gene Ontology annotations
Aspect: biological process
Evidence codes: IBA biological aspect of ancestor; IEA electronic annotation; ISS sequence or structural similarity

Any process in which the skeletal muscle fibers change their phenotypic profiles in response to altered functional demands and a variety of signals. Muscle fibers are formed by the maturation of myotubes. They can be classed as slow, intermediate/fast or fast.

Genes annotated directly (3):
- MYOZ2 (myozenin 2): involved in, ISS (occurs in soleus muscle); IBA; IEA
- MYOZ3 (myozenin 3): involved in, IBA
- MYOZ1 (myozenin 1): acts upstream of or within positive effect, ISS PMID:18846255 | involved in, IBA

Identifier: GO:0043503
Synonyms: skeletal muscle fibre plasticity; skeletal myofiber plasticity; skeletal myofibre plasticity
Parent terms: is a cellular response to stimulus; part of skeletal muscle adaptation
